Organism: Homo sapiens
Source: miEAA, miRPathDB GO Biological process mature

microRNAs (1):
hsa-miR-200c-3p

microRNA set: embryonic digestive tract morphogenesis
